positive regulation of cell cycle phase transition
Homo sapiens, Gene Ontology annotations

Any process that activates or increases the frequency, rate or extent of cell cycle phase transition.

Identifier: GO:1901989
Synonyms: activation of cell cycle transition; positive regulation of cell cycle transition; up regulation of cell cycle phase transition; up regulation of cell cycle transition; up-regulation of cell cycle phase transition; up-regulation of cell cycle transition
Parent terms: is a positive regulation of cell cycle process; is a regulation of cell cycle phase transition
Regulates: positively regulates cell cycle phase transition
Child terms with annotated genes: negative regulation of cell cycle checkpoint (7); positive regulation of mitotic cell cycle phase transition (91); positive regulation of meiotic cell cycle phase transition (4); positive regulation of metaphase/anaphase transition of cell cycle (19); positive regulation of cell cycle G2/M phase transition (26); positive regulation of cell cycle G1/S phase transition (64)
Aspect: biological process
Evidence codes: IDA direct assay

Genes annotated directly (1):
- ZNF16 (zinc finger protein 16): involved in, IDA PMID:21874239

Further genes annotated to more specific terms (109):
- NANOGP8 (Nanog homeobox retrogene P8)
- CCND2 (cyclin D2)
- FBXO5 (F-box protein 5)
- NPM1 (nucleophosmin 1)
- PIM1 (Pim-1 proto-oncogene, serine/threonine kinase)
- MIR495 (microRNA 495)
- EIF4G1 (eukaryotic translation initiation factor 4 gamma 1)
- MAD2L1BP (MAD2L1 binding protein)
- DLGAP5 (DLG associated protein 5)
- CDK10 (cyclin dependent kinase 10)
- BRD4 (bromodomain containing 4)
- RB1 (RB transcriptional corepressor 1)
- PLCG2 (phospholipase C gamma 2)
- KCNA5 (potassium voltage-gated channel subfamily A member 5)
- MIR29A (microRNA 29a)
- CCND3 (cyclin D3)
- MIR520H (microRNA 520h)
- MTBP (MDM2 binding protein)
- MIR208A (microRNA 208a)
- BIRC5 (baculoviral IAP repeat containing 5)
- CPSF3 (cleavage and polyadenylation specific factor 3)
- PTENP1-AS (PTENP1 antisense RNA)
- STOX1 (storkhead box 1)
- CUL3 (cullin 3)
- CYP1A1 (cytochrome P450 family 1 subfamily A member 1)
- CDC73 (cell division cycle 73)
- DDX3X (DEAD-box helicase 3 X-linked)
- ANAPC5 (anaphase promoting complex subunit 5)
- UBE2C (ubiquitin conjugating enzyme E2 C)
- MIR222 (microRNA 222)
- RAB11A (RAB11A, member RAS oncogene family)
- ADAMTS1 (ADAM metallopeptidase with thrombospondin type 1 motif 1)
- PAF1 (PAF1 component of Paf1/RNA polymerase II complex)
- KLHL18 (kelch like family member 18)
- PHOX2B (paired like homeobox 2B)
- PRAP1 (proline rich acidic protein 1)
- SKA1 (spindle and kinetochore associated complex subunit 1)
- AIF1 (allograft inflammatory factor 1)
- SMARCD3 (SWI/SNF related BAF chromatin remodeling complex subunit D3)
- CDK4 (cyclin dependent kinase 4)
- MIR519D (microRNA 519d)
- CPAP (centrosome assembly and centriole elongation protein)
- CDC7 (cell division cycle 7)
- RCC2 (regulator of chromosome condensation 2)
- TERT (telomerase reverse transcriptase)
- CDC25B (cell division cycle 25B)
- PKP3 (plakophilin 3)
- TP63 (tumor protein p63)
- PLK1 (polo like kinase 1)
- MIR372 (microRNA 372)
- CDC6 (cell division cycle 6)
- UBE2E2 (ubiquitin conjugating enzyme E2 E2)
- RRM1 (ribonucleotide reductase catalytic subunit M1)
- CDC23 (cell division cycle 23)
- GLI1 (GLI family zinc finger 1)
- CDK1 (cyclin dependent kinase 1)
- RGCC (regulator of cell cycle)
- LSM11 (LSM11, U7 small nuclear RNA associated)
- VPS4B (vacuolar protein sorting 4 homolog B)
- ESPL1 (extra spindle pole bodies like 1, separase)
- ADAM17 (ADAM metallopeptidase domain 17)
- SASS6 (SAS-6 centriolar assembly protein)
- RPTOR (regulatory associated protein of MTOR complex 1)
- MIR214 (microRNA 214)
- CDC20 (cell division cycle 20)
- ATAD5 (ATPase family AAA domain containing 5)
- RAD51B (RAD51 paralog B)
- EZH2 (enhancer of zeste 2 polycomb repressive complex 2 subunit)
- STIL (STIL centriolar assembly protein)
- CCNB1 (cyclin B1)
- MAPK15 (mitogen-activated protein kinase 15)
- RDX (radixin)
- DYRK3 (dual specificity tyrosine phosphorylation regulated kinase 3)
- MBLAC1 (metallo-beta-lactamase domain containing 1)
- SACK1D (scaffolding CK1 anchoring protein D)
- CDC25C (cell division cycle 25C)
- ANAPC7 (anaphase promoting complex subunit 7)
- LSM10 (LSM10, U7 small nuclear RNA associated)
- DBF4B (DBF4B-CDC7 kinase regulatory subunit)
- CCNE2 (cyclin E2)
- MIR515-1 (microRNA 515-1)
- DDR2 (discoidin domain receptor tyrosine kinase 2)
- RAD51C (RAD51 paralog C)
- MIR520A (microRNA 520a)
- TBX2 (T-box transcription factor 2)
- ANKRD17 (ankyrin repeat domain 17)
- KMT2E (lysine methyltransferase 2E (inactive))
- DDRGK1 (DDRGK domain containing 1)
- CCNE1 (cyclin E1)
- CDC16 (cell division cycle 16)
- TFDP1 (transcription factor Dp-1)
- MAD1L1 (mitotic arrest deficient 1 like 1)
- PAGR1 (PAXIP1 associated glutamate rich protein 1)
- PLCB1 (phospholipase C beta 1)
- FGF10 (fibroblast growth factor 10)
- NSMCE2 (NSE2 SUMO ligase component of SMC5/6 complex)
- STXBP4 (syntaxin binding protein 4)
- DTL (denticleless E3 ubiquitin protein ligase adapter)
- EGFR (epidermal growth factor receptor)
- RRM2 (ribonucleotide reductase regulatory subunit M2)
- CDC25A (cell division cycle 25A)
- RRM2B (ribonucleotide reductase regulatory TP53 inducible subunit M2B)
- ANAPC11 (anaphase promoting complex subunit 11)
- SKA3 (spindle and kinetochore associated complex subunit 3)
- MIR221 (microRNA 221)
- CCND1 (cyclin D1)
- AKT1 (AKT serine/threonine kinase 1)
- PPP1R10 (protein phosphatase 1 regulatory subunit 10)
- TGFB1 (transforming growth factor beta 1)
